GO term: L-lysine transmembrane import into vacuole
Species: Saccharomyces cerevisiae S288C
Database: Gene Ontology annotations
Description: The directed movement of L-lysine into the vacuole across the vacuolar membrane.
Identifier: GO:0090517
Parent terms: is a lysine transport; is a basic amino acid transmembrane import into vacuole; is a L-lysine transmembrane transport
Aspect: biological process
Evidence codes: IMP mutant phenotype

Genes annotated directly (2):
- VSB1 (Vsb1p): acts upstream of or within, IMP PMID:42114997
- YPQ1 (cationic amino acid transporter): involved in, IMP PMID:25229858
